19118092-TableS3
Homo sapiens, Enrichr library GeneSigDB

Study: PMID:19118092
Set type: gene signatures transcribed from tables of published papers
Resource: https://pubmed.ncbi.nlm.nih.gov/22110038/

Genes (9):
- CASP12 (caspase 12 (gene/pseudogene))
- CCL6
- COL3A1 (collagen type III alpha 1 chain)
- ELN (elastin)
- F2R (coagulation factor II thrombin receptor)
- IL6ST (interleukin 6 cytokine family signal transducer)
- SERPINF1 (serpin family F member 1)
- TGFB1 (transforming growth factor beta 1)
- TIMP2 (TIMP metallopeptidase inhibitor 2)
